Pseudotumor Cerebri
Homo sapiens, Enrichr library DisGeNET

Set type: genes associated with a disease
Resource: https://www.disgenet.org

Genes (14):
AQP4 CSF2 GAP43 HSD11B1 IGHV3-69-1 IGHV3OR16-7 LAIR1 LAMC2 LOC102723407 LOC105379528 LOC390714 RNU1-1 SERPINA3 SLC12A3
